Set: ggct
Species: Homo sapiens
Database: Harmonizome dataset GeneRIF Biological Term Annotations
Description: gamma-glutamylcyclotransferase. The protein encoded by this gene catalyzes the formation of 5-oxoproline from gamma-glutamyl dipeptides, the penultimate step in glutathione catabolism, and may play a critical role in glutathione homeostasis. The encoded protein may also play a role in cell proliferation, and the expression of this gene is a potential marker for cancer. Pseudogenes of this gene are located on the long arm of chromosome 5 and the short arm of chromosomes 2 and 20. Alternatively spliced transcript variants encoding multiple isoforms have been observed for this gene. [provided by RefSeq, Dec 2010] (NCBI Entrez Gene Database, 79017)
Set type: biological term
Association: gene-biological term associations from literature-supported statements describing functions of genes
Measurement: association by literature curation

Genes (3):
ARL6IP5, FASLG, GGCT
